# Tuberculosis, Spinal

Organism: Homo sapiens
Source: Enrichr library DisGeNET
Set type: genes associated with a disease
Resource: https://www.disgenet.org

Genes (9):
VDR, CCL2, MMP1, PHB2, HSPE1, IFNG, SIL1, MT1JP, NCAPG2
